Phenotype: Angulated humerus
Species: Homo sapiens
Database: Human Phenotype Ontology gene annotations
Identifier: HP:0003863
Synonyms: Angulated long bone in upper arm
Parent terms: is a Abnormal humerus morphology

Genes with this phenotype in their diseases (2):
- BMP1 (bone morphogenetic protein 1): osteogenesis imperfecta type 13 (OMIM:614856, 1/2)
- CREB3L1 (cAMP responsive element binding protein 3 like 1): osteogenesis imperfecta type 16 (OMIM:616229, 2/2)
